trunk mesenchyme
Mus musculus, Alliance of Genome Resources curated wild-type expression

Identifier: EMAPA:16177
Parent terms: is a embryo mesenchyme; part of trunk
Child terms with annotated genes: intermediate mesenchyme (31); lateral plate mesoderm (226); trunk mesenchyme derived from neural crest (49); trunk paraxial mesenchyme (700); primordial germ cell of trunk mesenchyme (2); septum transversum (79); mesenchyme derived from lateral plate (1461); body wall mesenchyme (90); proepicardium (20)
Aspect: anatomical structure
Further genes annotated only to more specific terms: 1706

Genes expressed here (390):
- Abcc1: (TS15, RNA in situ) PMID:12466855
- Abcg1: (TS15, RNA in situ) PMID:12466855
- Abi2 (abl interactor 2): (TS16, RNA in situ) PMID:10995551
- Acvr2a: (TS21, RNA in situ) PMID:7821227
- Acvr2b: (TS21, RNA in situ) PMID:7821227
- Adam12: (TS24, RNA in situ) PMID:9622634; (TS17, RNA in situ) PMID:9622634
- Adamts1: (TS15, RNA in situ) PMID:12466855
- Adamts20 (ADAM metallopeptidase with thrombospondin type 1 motif 20): (TS19, RNA in situ) PMID:12925592; (TS20, RNA in situ) PMID:12925592
- Adamts9: (TS22, RNA in situ) PMID:15939373; (TS21, RNA in situ) PMID:15939373
- Adcyap1: (TS23, RNA in situ) PMID:21267068
- Adgra2: (TS17, RNA in situ) PMID:18848646
- Adra2a: (TS19, RNA in situ) PMID:9415717
- Aebp1: (TS21, immunohistochemistry) PMID:15749083
- Agtr2: (TS24, RNA in situ) PMID:10024874; (TS25, RNA in situ) PMID:10024874
- Ahnak: (TS13, RNA in situ) PMID:11284963
- Akr1a1 (aldo-keto reductase family 1, member A1): (TS19, RNA in situ) PMID:10842086
- Aldh1a2: (TS15, RNA in situ) PMID:15739227; (TS15, RNA in situ) PMID:9106168; 4 more
- Alx1: (TS17, RNA in situ) PMID:9676189
- Alx3: (TS19, RNA in situ) PMID:9676189; (TS15, RNA in situ) PMID:9676189; 3 more
- Alx4: (TS14, immunohistochemistry) PMID:16892173; (TS13, RNA in situ) PMID:16892173; 5 more
- Ambp: (TS17, immunohistochemistry) PMID:12204273
- Amer1: (TS15, RNA in situ) PMID:20503382; (TS17, RNA in situ) PMID:20503382
- App: (TS15, RNA in situ) PMID:12466855
- Ar: (TS25, immunohistochemistry) PMID:11735006; (TS26, immunohistochemistry) PMID:11735006
- Arid1b (AT-rich interaction domain 1B): (TS15, RNA in situ) PMID:21647563
- Arl13b: (TS19, immunohistochemistry) PMID:19877275; (TS17, immunohistochemistry) PMID:21763481
- Ascl1: (TS20, RNA in situ) PMID:15733675; (TS17, RNA in situ) PMID:8616889
- Astn2: (TS23, RNA in situ) PMID:21267068
- Atf4: (TS14, RNA in situ) PMID:11025215
- Atf7ip: (TS22, RNA in situ) PMID:10777215; (TS24, RNA in situ) PMID:10777215
- Bcas3: (TS15, RNA in situ) PMID:16099728
- Bcat2: (TS15, RNA in situ) PMID:19268448
- Bcl2 (B cell leukemia/lymphoma 2): (TS20, immunohistochemistry) PMID:8030757
- Bcs1l: (TS23, immunohistochemistry) PMID:17049929
- Bhlhe40: (TS15, RNA in situ) PMID:11741941
- Bmp1: (TS15, RNA in situ) PMID:8174772
- Bmp4: (TS12, RNA in situ) PMID:15261829; (TS14, RNA in situ) PMID:1893873; 7 more
- Bmp5: (TS15, RNA in situ) PMID:10079236
- Bmp7: (TS13, RNA in situ) PMID:7605753; (TS15, RNA in situ) PMID:19393343; 1 more
- Bmper: (TS17, RNA in situ) PMID:19026994; (TS17, RNA in situ) PMID:12897139
- Bnip3: (TS17, RNA in situ) PMID:15979417
- Boc: (TS22, RNA in situ) PMID:11891987; (TS23, RNA in situ) PMID:11891987; 1 more
- Capn6: (TS20, RNA in situ) PMID:10559499
- Cbr3: (TS15, RNA in situ) PMID:12466855
- Cd34: (TS13, immunohistochemistry) PMID:9310481; (TS12, RNA in situ) PMID:9310481; 1 more
- Cdh11 (cadherin 11): (TS20, RNA in situ) PMID:8898231
- Cdkn1c: (TS21, immunohistochemistry) PMID:11677056
- Cdon: (TS15, RNA in situ) PMID:10974670; (TS23, RNA in situ) PMID:10974670; 1 more
- Cdx1: (TS15, immunohistochemistry) PMID:7900985
- Cdx4: (TS13, immunohistochemistry) PMID:7902125
- Celsr3: (TS12, RNA in situ) PMID:17937400
- Cfap410: (TS15, RNA in situ) PMID:12466855
- Chd2: (TS17, knock-in reporter) PMID:18386809
- Cited2: (TS12, RNA in situ) PMID:9533950
- Clec10a: (TS22, immunohistochemistry) PMID:9613827
- Clec14a: (TS23, RNA in situ) PMID:21267068
- Clip4 (CAP-GLY domain containing linker protein family, member 4): (TS23, RNA in situ) PMID:21267068
- Cnmd: (TS18, RNA in situ) PMID:10213081
- Cobl: (TS17, knock-in reporter) PMID:7586755
- Col12a1: (TS24, immunohistochemistry) PMID:8334298
- Col16a1: (TS23, RNA in situ) PMID:21267068
- Col2a1: (TS20, RNA in situ) PMID:1879363; (TS17, RNA in situ) PMID:7607069
- Col4a6: (TS23, RNA in situ) PMID:21267068
- Col6a2: (TS15, RNA in situ) PMID:12466855
- Comp: (TS16, immunohistochemistry) PMID:11052496
- Crabp1: (TS14, RNA in situ) PMID:1849812; (TS13, RNA in situ) PMID:1849812; 1 more
- Crabp2: (TS20, RNA in situ) PMID:1333403; (TS15, RNA in situ) PMID:1333403
- Cracd: (TS17, RNA in situ) PMID:31234534
- Crim1: (TS22, RNA in situ) PMID:11084657
- Csrp2: (TS19, RNA in situ) PMID:11748300
- Cstb: (TS15, RNA in situ) PMID:12466855
- Cux2: (TS15, RNA in situ) PMID:12971989; (TS17, RNA in situ) PMID:12971989
- Cxadr (coxsackie virus and adenovirus receptor): (TS15, RNA in situ) PMID:12466855
- Cxxc4: (TS23, RNA in situ) PMID:21267068
- Cyp26a1: (TS13, RNA in situ) PMID:11520679; (TS16, RNA in situ) PMID:11520679; 1 more
- Daam2: (TS15, RNA in situ) PMID:15533824
- Dach1 (dachshund family transcription factor 1): (TS17, RNA in situ) PMID:10502109; (TS15, RNA in situ) PMID:10502109; 4 more
- Dct: (TS19, RNA in situ) PMID:7536655; (TS18, RNA in situ) PMID:7536655; 4 more
- Des: (TS17, RNA in situ) PMID:15053987; (TS19, RNA in situ) PMID:15053987; 1 more
- Dixdc1: (TS13, RNA in situ) PMID:16378754; (TS15, RNA in situ) PMID:15857680
- Dkk1: (TS15, RNA in situ) PMID:10559490
- Dkk2: (TS15, RNA in situ) PMID:10495270
- Dkk3: (TS15, RNA in situ) PMID:10495270
- Dnm3os: (TS19, knock-in reporter) PMID:18985749
- Dppa3: (TS12, immunohistochemistry) PMID:22019303
- Dpyd: (TS13, RNA in situ) PMID:22008794; (TS12, RNA in situ) PMID:22008794
- Dusp6: (TS14, RNA in situ) PMID:11960712
- Dusp9: (TS16, RNA in situ) PMID:11988087
- Dync1i1: (TS19, RNA in situ) PMID:10049579
- Ebf1: (TS18, RNA in situ) PMID:15261831
- Ebf2: (TS20, immunohistochemistry) PMID:33732701
- Ebf3: (TS18, RNA in situ) PMID:15261831
- Ednra: (TS15, RNA in situ) PMID:15664398; (TS15, RNA in situ) PMID:9449664; 1 more
- Efnb1: (TS20, immunohistochemistry) PMID:27035151
- Egfr: (TS21, immunohistochemistry) PMID:17960183
- Emilin2: (TS13, RNA in situ) PMID:14996434
- Emx2: (TS18, RNA in situ) PMID:11254354
- Epha3: (TS20, RNA in situ) PMID:23749471
- Epha7: (TS15, RNA in situ) PMID:11403717
- Ephb2: (TS17, RNA in situ) PMID:7947319; (TS13, RNA in situ) PMID:7947319
- Ephb3 (Eph receptor B3): (TS17, RNA in situ) PMID:7947319; (TS15, RNA in situ) PMID:7947319
- Ephb4: (TS15, RNA in situ) PMID:11403717
- Epo: (TS12, immunohistochemistry)
- Epor: (TS12, immunohistochemistry)
- Erbb3 (erb-b2 receptor tyrosine kinase 3): (TS20, RNA in situ) PMID:9342050; (TS16, RNA in situ) PMID:9342050
- Erbb4: (TS19, RNA in situ) PMID:17960183; (TS18, RNA in situ) PMID:17960183; 1 more
- Erg: (TS15, RNA in situ) PMID:12466855
- Ets1: (TS15, RNA in situ) PMID:7689222; (TS18, RNA in situ) PMID:8179996
- Ets2: (TS20, RNA in situ) PMID:12128217; (TS16, RNA in situ) PMID:12128217; 1 more
- Etv4: (TS15, RNA in situ) PMID:12736217
- Fap (fibroblast activation protein): (TS23, RNA in situ) PMID:21267068
- Fbln2: (TS21, RNA in situ) PMID:8850569
- Fbln5: (TS20, RNA in situ) PMID:10428823
- Fgf10: (TS22, RNA in situ) PMID:16123981
- Fgf18: (TS22, RNA in situ) PMID:16123981; (TS17, RNA in situ) PMID:9651520
- Fgf5: (TS19, RNA in situ) PMID:1794310; (TS17, RNA in situ) PMID:1794310; 1 more
- Fgf7 (fibroblast growth factor 7): (TS22, RNA in situ) PMID:7655084; (TS24, RNA in situ) PMID:7655084
- Fgf8: (TS12, RNA in situ) PMID:10964471; (TS13, RNA in situ) PMID:15843411; 1 more
- Fgf9: (TS17, RNA in situ) PMID:10474167
- Fgfr1: (TS20, RNA in situ) PMID:1667382; (TS14, RNA in situ) PMID:25302779; 1 more
- Fgfr2: (TS24, RNA in situ) PMID:7655084; (TS22, RNA in situ) PMID:7655084
- Flrt1: (TS17, RNA in situ) PMID:16872596
- Flrt2: (TS15, RNA in situ) PMID:16872596; (TS13, RNA in situ) PMID:18448090; 1 more
- Flrt3: (TS17, RNA in situ) PMID:16872596; (TS13, RNA in situ) PMID:18448090; 1 more
- Fn1: (TS19, immunohistochemistry) PMID:15739233; (TS15, RNA in situ) PMID:20807571
- Foxc2: (TS15, RNA in situ) PMID:10364424
- Foxd2: (TS14, RNA in situ) PMID:8375339; (TS20, RNA in situ) PMID:9510020
- Foxd3: (TS22, immunohistochemistry) PMID:11684651; (TS20, immunohistochemistry) PMID:11684651
- Foxf1: (TS17, RNA in situ) PMID:11493558; (TS15, RNA in situ) PMID:14745957; 3 more
- Foxf2: (TS15, RNA in situ) PMID:14745957; (TS17, RNA in situ) PMID:14745957
- Foxl1: (TS20, RNA in situ) PMID:8674414
- Foxl2: (TS22, immunohistochemistry) PMID:26134413
- Fscn1: (TS20, RNA in situ) PMID:15465486
- Fst: (TS20, RNA in situ) PMID:7821227; (TS21, RNA in situ) PMID:7821227
- Fstl1: (TS20, RNA in situ) PMID:17129766
- Furin: (TS12, RNA in situ) PMID:9811571
- Fzd8: (TS19, RNA in situ) PMID:18364260
- G0s2: (TS26, RNA in situ) PMID:9853961; (TS24, RNA in situ) PMID:9853961
- Gal: (TS18, immunohistochemistry) PMID:19263439
- Gas2: (TS21, immunohistochemistry) PMID:10049561; (TS19, immunohistochemistry) PMID:10049561
- Gata3: (TS16, RNA in situ) PMID:10631184; (TS19, RNA in situ) PMID:10631184
- Gcnt2: (TS12, immunohistochemistry) PMID:1964408
- Gja1: (TS12, immunohistochemistry) PMID:1315676; (TS21, RNA in situ) PMID:14613311
- Gpc1: (TS12, RNA in situ) PMID:17107664
- Gpc6: (TS15, RNA in situ) PMID:17107664
- Gpr85: (TS18, RNA in situ) PMID:15018813; (TS17, RNA in situ) PMID:15018813
- Hacd1 (3-hydroxyacyl-CoA dehydratase 1): (TS20, RNA in situ) PMID:10644438
- Hand1: (TS17, knock-in reporter) PMID:20882677; (TS16, RNA in situ) PMID:14516662; 3 more
- Hand2: (TS15, RNA in situ) PMID:28893950
- Has2: (TS15, RNA in situ) PMID:10930438
- Hes1: (TS17, immunohistochemistry) PMID:16508307
- Hes6: (TS20, RNA in situ) PMID:10906477
- Hey2: (TS17, RNA in situ) PMID:10588864
- Heyl: (TS17, RNA in situ) PMID:10588864
- Hhex: (TS12, RNA in situ) PMID:9389666
- Hic1: (TS18, RNA in situ) PMID:10072440; (TS19, RNA in situ) PMID:10072440; 2 more
- Hjv: (TS17, RNA in situ) PMID:14678836; (TS15, RNA in situ) PMID:14678836
- Hlx: (TS17, RNA in situ) PMID:8901056; (TS18, RNA in situ) PMID:8901056
- Hmgcs2: (TS23, RNA in situ) PMID:21267068
- Hmgn1: (TS17, immunohistochemistry) PMID:16382150
- Hoxa3 (homeobox A3): (TS15, RNA in situ) PMID:2879244; (TS15, RNA in situ) PMID:9895323
- Hoxa4: (TS15, RNA in situ) PMID:2576400; (TS16, RNA in situ) PMID:2576648
- Hoxa5: (TS20, immunohistochemistry) PMID:33732701; (TS19, immunohistochemistry) PMID:35557949; 3 more
- Hoxa9: (TS21, RNA in situ) PMID:7768176
- Hoxb1: (TS13, RNA in situ) PMID:21930923; (TS15, RNA in situ) PMID:21930923
- Hoxb4: (TS17, immunohistochemistry) PMID:12736215; (TS17, RNA in situ) PMID:12736215; 1 more
- Hoxb5: (TS15, immunohistochemistry) PMID:1292750; (TS15, immunohistochemistry) PMID:1353982; 1 more
- Hoxb7: (TS17, RNA in situ) PMID:1983116; (TS15, RNA in situ) PMID:1983116
- Hoxb8: (TS20, RNA in situ) PMID:7753831
- Hoxb9: (TS13, RNA in situ) PMID:9334279; (TS19, RNA in situ) PMID:7768176; 1 more
- Hoxc10: (TS20, RNA in situ) PMID:1353983; (TS17, RNA in situ) PMID:1353983
- Hoxc11 (homeobox C11): (TS21, RNA in situ) PMID:7848872; (TS20, RNA in situ) PMID:9510030
- Hoxc12: (TS21, RNA in situ) PMID:7848872
- Hoxc13: (TS21, RNA in situ) PMID:7848872
- Hoxc8: (TS20, knock-in reporter) PMID:9486801; (TS21, RNA in situ) PMID:7768176
- Hoxd1: (TS17, RNA in situ) PMID:1356009
- Hoxd10: (TS13, RNA in situ) PMID:2574828
- Hoxd11: (TS17, RNA in situ) PMID:11493536; (TS13, RNA in situ) PMID:2574828
- Hoxd4: (TS13, RNA in situ) PMID:2574828; (TS15, RNA in situ) PMID:2576400; 1 more
- Hoxd9: (TS13, RNA in situ) PMID:2574828
- Hs6st2: (TS17, RNA in situ) PMID:15499561
- Hspg2: (TS21, immunohistochemistry) PMID:9337134
- Hunk: (TS15, RNA in situ) PMID:12466855
- Id1: (TS15, RNA in situ) PMID:8922523; (TS17, RNA in situ) PMID:8922523; 1 more
- Id2: (TS15, RNA in situ) PMID:8922523; (TS17, RNA in situ) PMID:8922523; 1 more
- Id3: (TS19, RNA in situ) PMID:8922523; (TS17, RNA in situ) PMID:8922523; 1 more
- Igdcc3: (TS15, RNA in situ) PMID:9507132; (TS17, RNA in situ) PMID:9507132
- Igf2: (TS20, RNA in situ) PMID:14973274
- Igsf10 (immunoglobulin superfamily, member 10): (TS17, RNA in situ) PMID:18848646
- Il11ra2: (TS20, RNA in situ) PMID:7813775; (TS20, RNA in situ) PMID:1283314
- Inhbb: (TS20, RNA in situ) PMID:7821227
- Irx3: (TS15, RNA in situ) PMID:9486539; (TS15, RNA in situ) PMID:9427753
- Islr: (TS17, RNA in situ) PMID:18848646
- Itgb5: (TS17, RNA in situ) PMID:11936189
- Jag1: (TS15, RNA in situ) PMID:16061358
- Kit: (TS17, immunohistochemistry) PMID:9199364; (TS18, RNA in situ) PMID:7536655; 4 more
- Kitl: (TS17, RNA in situ) PMID:7536655; (TS18, immunohistochemistry) PMID:8806824; 2 more
- Klb: (TS26, RNA in situ) PMID:11044614; (TS23, RNA in situ) PMID:11044614
- Klf6: (TS20, RNA in situ) PMID:11472850; (TS19, RNA in situ) PMID:11472850
- Kmt2a: (TS19, immunohistochemistry) PMID:27396339
- Kmt2c: (TS17, RNA in situ) PMID:16459028; (TS19, RNA in situ) PMID:16459028
- Lbx1: (TS17, knock-in reporter) PMID:10603359
- Lef1: (TS14, immunohistochemistry) PMID:16892173; (TS15, RNA in situ) PMID:8223271; 1 more
- Lepr (leptin receptor): (TS20, RNA in situ) PMID:10711499
- Lgr5: (TS21, RNA in situ) PMID:9920770
- Lingo3: (TS15, RNA in situ) PMID:18297755
- Lmo1: (TS22, RNA in situ) PMID:23302769
- Lmo2: (TS14, RNA in situ) PMID:10631184
- Lpar1: (TS17, RNA in situ) PMID:20458606
- Lrig3: (TS17, RNA in situ) PMID:18848646
- Lrrtm4: (TS15, RNA in situ) PMID:16860615
- Lss: (TS15, RNA in situ) PMID:12466855
- Ltbp1 (latent transforming growth factor beta binding protein 1): (TS20, knock-in reporter) PMID:24262428; (TS22, knock-in reporter) PMID:24262428
- Lum: (TS15, RNA in situ) PMID:9606218
- Mab21l2: (TS20, RNA in situ) PMID:10495284; (TS13, RNA in situ); 2 more
- Macf1: (TS22, RNA in situ) PMID:11514586
- Mafa: (TS20, RNA in situ) PMID:14680841
- Magel2: (TS22, RNA in situ) PMID:27436578
- Map3k5: (TS15, RNA in situ) PMID:17602894; (TS13, RNA in situ) PMID:17602894
- Map4: (TS18, RNA in situ) PMID:8631255
- Mcc (mutated in colorectal cancers): (TS14, RNA in situ) PMID:22016184; (TS15, RNA in situ) PMID:22016184
- Mdk: (TS23, RNA in situ) PMID:21267068
- Mecom: (TS20, RNA in situ) PMID:1893871
- Megf6: (TS23, RNA in situ) PMID:21267068
- Meis2: (TS14, RNA in situ) PMID:9337137; (TS15, RNA in situ) PMID:9337137; 1 more
- Meox1 (mesenchyme homeobox 1): (TS19, immunohistochemistry) PMID:9032023; (TS21, RNA in situ) PMID:1363541
- Meox2 (mesenchyme homeobox 2): (TS19, immunohistochemistry) PMID:9032023
- Mest: (TS15, RNA in situ) PMID:12781685; (TS25, RT-PCR) PMID:9601990
- Met: (TS15, RNA in situ) PMID:8631159; (TS15, RNA in situ) PMID:8681797
- Mfge8: (TS17, RNA in situ) PMID:10960788
- Mga: (TS13, knock-in reporter) PMID:29066359
- Mir107 (microRNA 107): (TS15, RNA in situ) PMID:20558326
- Mitf: (TS17, immunohistochemistry) PMID:9199364; (TS21, RNA in situ) PMID:9510032; 1 more
- Mkx (mohawk homeobox): (TS20, RNA in situ) PMID:16426902; (TS19, RNA in situ) PMID:16426902
- Mmp14: (TS20, RNA in situ) PMID:9325265
- Mmrn1: (TS15, RNA in situ) PMID:14996434; (TS17, RNA in situ) PMID:14996434
- Msc: (TS17, RNA in situ) PMID:9767165; (TS17, RNA in situ) PMID:9892671
- Msx1 (msh homeobox 1): (TS18, knock-in reporter) PMID:10769239; (TS17, RNA in situ) PMID:1353971; 6 more
- Msx2: (TS16, RNA in situ) PMID:8887328
- Msx3: (TS15, RNA in situ) PMID:8861099
- Mycn: (TS15, RNA in situ)
- Myf5: (TS20, knock-in reporter) PMID:12798290
- Myh10: (TS19, immunohistochemistry) PMID:12724421
- Myod1: (TS19, immunohistochemistry) PMID:25217815; (TS17, RNA in situ) PMID:21741963; 1 more
- Myog: (TS19, RNA in situ) PMID:8854889; (TS20, RNA in situ) PMID:7600971; 2 more
- Natd1: (TS23, RNA in situ) PMID:21267068
- Nav2: (TS24, immunohistochemistry) PMID:18757743; (TS19, RNA in situ) PMID:15158073
- Ncam1: (TS20, immunohistochemistry) PMID:8722511; (TS14, immunohistochemistry) PMID:1821845
- Ndufb11: (TS20, RNA in situ) PMID:16962385
- Ndufv3: (TS15, RNA in situ) PMID:12466855
- Ngf: (TS21, RNA in situ) PMID:8764654
- Nkx2-5: (TS17, RNA in situ) PMID:18452913; (TS16, RNA in situ) PMID:18452913; 1 more
- Nkx3-2: (TS15, RNA in situ) PMID:9256352
- Nnat: (TS13, RNA in situ) PMID:14613977; (TS15, RNA in situ) PMID:14613977
- Notch3: (TS17, RNA in situ) PMID:8645602
- Npnt: (TS17, immunohistochemistry) PMID:11470831
- Nrg1: (TS20, immunohistochemistry) PMID:17960183; (TS20, RNA in situ) PMID:9342050; 4 more
- Nrg3: (TS19, RNA in situ) PMID:17960183
- Nrg4: (TS19, immunohistochemistry) PMID:17960183; (TS20, immunohistochemistry) PMID:17960183; 2 more
- Nrp1: (TS19, immunohistochemistry) PMID:8748368; (TS20, RNA in situ) PMID:11688557; 1 more
- Nrp2: (TS20, RNA in situ) PMID:11688557
- Nrxn1: (TS23, RNA in situ) PMID:21267068
- Ntf3: (TS19, knock-in reporter) PMID:8982156; (TS17, knock-in reporter) PMID:8982156; 1 more
- Ntn3: (TS23, RNA in situ) PMID:10381568
- Ntrk3 (neurotrophic tyrosine kinase, receptor, type 3): (TS23, RNA in situ) PMID:8223273
- Odr4: (TS23, RNA in situ) PMID:21267068
- Olfm1: (TS12, RNA in situ) PMID:14613977
- Olig1: (TS15, RNA in situ) PMID:12466855
- Or52e19b: (TS24, immunohistochemistry) PMID:26116001; (TS13, immunohistochemistry) PMID:26116001
- Osr1: (TS17, RNA in situ) PMID:10473132; (TS15, RNA in situ) PMID:10473132; 4 more
- P3h2 (prolyl 3-hydroxylase 2): (TS23, RNA in situ) PMID:21267068
- Pax1: (TS20, RNA in situ) PMID:2453291; (TS17, RNA in situ) PMID:7607069; 1 more
- Pax2: (TS15, RNA in situ) PMID:9226455; (TS15, RNA in situ) PMID:12783782; 1 more
- Pax3: (TS19, RT-PCR) PMID:8943322; (TS19, immunohistochemistry) PMID:25217815; 2 more
- Pax7: (TS19, RT-PCR) PMID:8943322
- Pax9: (TS19, RNA in situ) PMID:7649395; (TS15, RNA in situ) PMID:7649395; 2 more
- Pbx1: (TS19, immunohistochemistry) PMID:12724421
- Pcbp3 (poly(rC) binding protein 3): (TS14, RNA in situ) PMID:12466855
- Pde9a: (TS15, RNA in situ) PMID:12466855
- Pdgfra: (TS20, immunohistochemistry) PMID:9199674; (TS17, RNA in situ) PMID:8806824; 2 more
- Pdpn: (TS19, immunohistochemistry) PMID:17441204
- Pdxk: (TS15, RNA in situ) PMID:12466855
- Pitrm1: (TS20, RNA in situ) PMID:19877269; (TS19, RNA in situ) PMID:19877269; 1 more
- Pitx1 (paired-like homeodomain transcription factor 1): (TS19, RNA in situ) PMID:9226452; (TS19, RNA in situ) PMID:8755540
- Pitx2: (TS17, RNA in situ) PMID:12397115; (TS17, RNA in situ) PMID:9347917
- Pitx3: (TS20, RNA in situ) PMID:9620774; (TS23, RNA in situ) PMID:9620774
- Pkdcc: (TS15, RNA in situ) PMID:19268448
- Plxdc2: (TS19, knock-in reporter) PMID:17280871; (TS19, RNA in situ) PMID:17280871
- Plxna2: (TS20, RNA in situ) PMID:11688557; (TS19, RNA in situ) PMID:11688557
- Plxna3: (TS20, RNA in situ) PMID:11688557
- Postn: (TS22, RNA in situ) PMID:15907457; (TS21, RNA in situ) PMID:21855915; 5 more
- Pou5f1: (TS12, immunohistochemistry) PMID:28322735
- Ppp1r14a (protein phosphatase 1, regulatory inhibitor subunit 14A): (TS16, immunohistochemistry) PMID:19437030
- Prdm16: (TS20, immunohistochemistry) PMID:33732701
- Prrx1: (TS20, RNA in situ) PMID:1383943
- Psmd13: (TS23, RNA in situ) PMID:21267068
- Ptch1: (TS15, RNA in situ) PMID:8647801; (TS20, knock-in reporter) PMID:25448692
- Ptpn12: (TS14, RNA in situ) PMID:17070019
- Ptprb: (TS23, RNA in situ) PMID:21267068
- Rai14: (TS20, RNA in situ) PMID:11042181
- Rara: (TS14, RNA in situ) PMID:1849812
- Rarb: (TS20, RNA in situ) PMID:22387209; (TS17, RNA in situ) PMID:1353971; 2 more
- Rbm24 (RNA binding motif protein 24): (TS19, immunohistochemistry) PMID:25217815; (TS20, RNA in situ) PMID:25217815
- Rbp1: (TS20, RNA in situ) PMID:1966045; (TS14, RNA in situ) PMID:1849812
- Rdh10: (TS15, RNA in situ) PMID:17849458; (TS17, RNA in situ) PMID:17473173; 1 more
- Ret: (TS16, RNA in situ) PMID:8306871
- Rspo1: (TS15, RNA in situ) PMID:17035101; (TS17, RNA in situ) PMID:17035101; 2 more
- Rxrg: (TS19, RNA in situ) PMID:8199055
- S1pr2 (sphingosine-1-phosphate receptor 2): (TS17, RNA in situ) PMID:15689381
- S1pr3: (TS20, RNA in situ) PMID:18924241; (TS17, RNA in situ) PMID:15689381
- Sbf2 (SET binding factor 2): (TS18, RNA in situ) PMID:16750429; (TS20, RNA in situ) PMID:16750429
- Sema3a: (TS18, RNA in situ) PMID:8817451; (TS20, RNA in situ) PMID:7748561; 4 more
- Sema3c: (TS23, RNA in situ) PMID:7748561
- Sema3e: (TS24, RNA in situ) PMID:10401979; (TS22, RNA in situ) PMID:10401979; 2 more
- Sema3f: (TS22, RNA in situ) PMID:9875739
- Sema5a: (TS17, RNA in situ) PMID:8817451; (TS16, RNA in situ) PMID:8817451; 1 more
- Sema6a: (TS19, RNA in situ) PMID:9204478
- Sfrp1: (TS15, knock-in reporter) PMID:18371946
- Sh3bgr (SH3-binding domain glutamic acid-rich protein): (TS15, RNA in situ) PMID:12466855
- Shisa2: (TS15, RNA in situ) PMID:16773659
- Shox2: (TS20, RNA in situ) PMID:9371788
- Sik1: (TS15, RNA in situ) PMID:12466855
- Six1: (TS20, RNA in situ) PMID:7720577
- Six2: (TS21, immunohistochemistry) PMID:9551859; (TS17, immunohistochemistry) PMID:9551859; 1 more
- Slc19a1: (TS15, RNA in situ) PMID:12466855
- Slc27a1: (TS23, RNA in situ) PMID:21267068
- Slit3 (slit guidance ligand 3): (TS19, RNA in situ) PMID:10349621
- Smad1: (TS17, immunohistochemistry) PMID:29253505
- Smad2: (TS20, immunohistochemistry) PMID:12799085; (TS13, immunohistochemistry) PMID:12799085; 2 more
- Smad5: (TS17, immunohistochemistry) PMID:29253505
- Smad9: (TS13, knock-in reporter) PMID:16765933; (TS17, immunohistochemistry) PMID:29253505; 2 more
- Snai1: (TS15, RNA in situ) PMID:1295727
- Snai2: (TS15, knock-in reporter) PMID:9659933; (TS15, RNA in situ) PMID:9671584
- Sned1: (TS25, RNA in situ) PMID:15162516; (TS21, knock-in reporter) PMID:33012048; 2 more
- Sox8: (TS20, knock-in reporter) PMID:19638316
- Sox9: (TS21, immunohistochemistry) PMID:35557949
- Sp4: (TS20, RNA in situ) PMID:8660867
- Stra6: (TS16, RNA in situ) PMID:8792610; (TS15, RNA in situ) PMID:8792610; 2 more
- Sufu (SUFU negative regulator of hedgehog signaling): (TS15, RNA in situ) PMID:11557033
- Sulf1 (sulfatase 1): (TS20, RNA in situ) PMID:20503373
- Sulf2: (TS20, RNA in situ) PMID:20503373; (TS19, RNA in situ) PMID:17593974
- T: (TS13, RNA in situ) PMID:17507402; (TS25, RNA in situ) PMID:1689462
- Tbx1 (T-box 1): (TS17, RNA in situ) PMID:11412027; (TS19, RNA in situ) PMID:11412027; 2 more
- Tbx2 (T-box 2): (TS19, RNA in situ) PMID:8853987; (TS15, RNA in situ) PMID:7920656
- Tbx20: (TS15, RNA in situ) PMID:11118890; (TS15, RNA in situ) PMID:10940636; 3 more
- Tbx3: (TS20, RNA in situ) PMID:8853987
- Tbx4: (TS20, RNA in situ) PMID:8853987
- Tbx5 (T-box 5): (TS20, RNA in situ) PMID:21741963; (TS20, RNA in situ) PMID:8853987; 1 more
- Tbx6: (TS13, RNA in situ) PMID:21909376; (TS13, RNA in situ) PMID:17507402
- Tcf21: (TS15, RNA in situ) PMID:9545526
- Tcf7: (TS15, RNA in situ) PMID:8223271
- Tec: (TS19, RNA in situ) PMID:9419413; (TS17, RNA in situ) PMID:9419413
- Tes: (TS12, RNA in situ) PMID:17937400; (TS15, knock-in reporter) PMID:17937400
- Tff3: (TS14, RNA in situ) PMID:12466855
- Tgfb2: (TS15, RNA in situ) PMID:7687212; (TS16, RNA in situ) PMID:7485998
- Tgfbi: (TS15, RNA in situ) PMID:15907457; (TS21, RNA in situ) PMID:10913330; 3 more
- Tgfbr1: (TS15, immunohistochemistry) PMID:9879710
- Tgfbr2: (TS21, RNA in situ) PMID:8541216; (TS15, RNA in situ) PMID:9879710; 1 more
- Thbd: (TS15, knock-in reporter) PMID:8681807; (TS16, knock-in reporter) PMID:8681807
- Thbs2 (thrombospondin 2): (TS24, RNA in situ) PMID:8400410
- Thbs4: (TS22, RNA in situ) PMID:9382869
- Thsd4: (TS24, immunohistochemistry) PMID:18757743
- Timp2: (TS20, RNA in situ) PMID:9325265
- Tle4 (transducin-like enhancer of split 4): (TS14, RNA in situ) PMID:8892234
- Tmed2: (TS14, RNA in situ) PMID:20178780
- Tmem100: (TS23, RNA in situ) PMID:21267068
- Tmem119: (TS19, RNA in situ) PMID:20025746
- Tmem50b: (TS15, RNA in situ) PMID:12466855
- Tmsb4x (thymosin, beta 4, X chromosome): (TS15, RNA in situ) PMID:8634336
- Tmtc3: (TS15, knock-in reporter) PMID:21956870
- Tnmd: (TS23, RNA in situ) PMID:21267068
- Tnnt2: (TS20, RNA in situ) PMID:11331973
- Trabd2b: (TS15, RNA in situ) PMID:25354456; (TS19, RNA in situ) PMID:25354456; 1 more
- Tshz3: (TS22, RNA in situ) PMID:39420202; (TS20, RNA in situ) PMID:39420202; 1 more
- Twist1: (TS20, RT-PCR) PMID:7547472
- Vasn: (TS17, RNA in situ) PMID:22426063; (TS17, knock-in reporter) PMID:22426063
- Vcan: (TS17, RNA in situ) PMID:9486530; (TS15, RNA in situ) PMID:10930438
- Vegfb: (TS20, RNA in situ) PMID:10340753
- Vim: (TS17, RNA in situ) PMID:7720210
- Vtn: (TS17, RNA in situ) PMID:7544171
- Wnt11: (TS19, RNA in situ) PMID:18364260; (TS21, RNA in situ) PMID:26093309
- Wnt16: (TS19, RNA in situ) PMID:18364260
- Wnt2: (TS19, RNA in situ) PMID:18364260; (TS20, RNA in situ) PMID:18364260
- Wnt4: (TS13, RNA in situ) PMID:15880404
- Wnt5a: (TS15, RNA in situ) PMID:2279700
- Wnt5b (WNT family member 5B): (TS19, RNA in situ) PMID:18364260
- Ywhae: (TS15, RNA in situ) PMID:7750640
- Zfp185: (TS23, RNA in situ) PMID:21267068
- Zfp704: (TS19, knock-in reporter) PMID:17693064; (TS15, knock-in reporter) PMID:17693064; 1 more
- Zmiz2: (TS17, RNA in situ) PMID:18053775
